Structure: urethral plate epithelium of female
Species: Mus musculus
Database: Alliance of Genome Resources curated wild-type expression
Description: The urethral plate epithelium of female (upe) (syn: urethral plate of female, distal urethral epithelium of female) (TS:20-TS:26 in females; TS:20-TS:24 in males); a bilaminar epithelium, which at TS:20 is located  along the ventral mid-line of the genital tubercle of male/female. Derived from the urethral plate epithelium (TS:19). This bilayered epithelium often called the urethral plate, is marked by Shh, and continues to grow distally as  the genital tubercle grows distally. At TS:20 is part of the genital tubercle of male/female and from TS:21 is part of the epithelium of phallic urethra of male/female, which is part of genital tubercle of male/female and is also part of the phallic urethra of male/female.  From TS:21-24 it is located at the distal end of the phallic urethra of male/female. At TS:25 in males, the urethra has completely canalised (is fully patent); the urethral plate is no longer seen, the urethra opens at the urethral meatus and the proximal urethral meatus has closed. The urethral plate epithelium is only present in females from TS:25.  From TS:25, the urethral plate epithelium of female is part of the clitoris and is termed the urethral plate epithelium of clitoral urethra, located distally, and part of the epithelium of clitoral urethra. At TS:27 it is no longer seen in females.
Identifier: EMAPA:31536
Parent terms: is a urethral plate epithelium; part of genital tubercle of female; part of epithelium of phallic urethra of female; part of distal urethral epithelium
Aspect: anatomical structure

Genes expressed here (50):
- Ano9 (anoctamin 9): (TS20, RNA in situ) PMID:27173853
- Anxa8 (annexin A8): (TS23, RNA in situ)
- Apcdd1 (adenomatosis polyposis coli down-regulated 1): (TS21, RNA in situ)
- Ar (androgen receptor): (TS23, immunohistochemistry) PMID:16945680; (TS21, immunohistochemistry) PMID:16945680; 1 more
- Atp1b1 (ATPase, Na+/K+ transporting, beta 1 polypeptide): (TS23, RNA in situ)
- Bnipl (BCL2/adenovirus E1B 19kD interacting protein like): (TS20, RNA in situ) PMID:27173853
- Clca1 (chloride channel accessory 1): (TS20, RNA in situ) PMID:27173853
- Cldn6 (claudin 6): (TS20, RNA in situ) PMID:27173853
- Cldn7 (claudin 7): (TS20, RNA in situ) PMID:27173853
- Cmklr2 (chemerin chemokine-like receptor 2): (TS20, RNA in situ) PMID:27173853
- Col17a1 (collagen, type XVII, alpha 1): (TS21, RNA in situ)
- Cpm (carboxypeptidase M): (TS21, RNA in situ)
- Cxcl14 (C-X-C motif chemokine ligand 14): (TS21, RNA in situ)
- Cyp3a41a (cytochrome P450, family 3, subfamily a, polypeptide 41A): (TS20, RNA in situ) PMID:27173853
- Dbndd2 (dysbindin domain containing 2): (TS20, RNA in situ) PMID:27173853
- Dlx1 (distal-less homeobox 1): (TS21, RNA in situ)
- Dmd (dystrophin, muscular dystrophy): (TS20, RNA in situ) PMID:27173853
- Dsc3 (desmocollin 3): (TS21, RNA in situ)
- Dsg2 (desmoglein 2): (TS21, RNA in situ)
- Elf3 (E74-like factor 3): (TS23, RNA in situ)
- Entpd3 (ectonucleoside triphosphate diphosphohydrolase 3): (TS20, RNA in situ) PMID:27173853
- Esr1 (estrogen receptor 1 (alpha)): (TS21, immunohistochemistry) PMID:26598695
- Foxa1 (forkhead box A1): (TS20, RNA in situ) PMID:27173853
- Foxa2 (forkhead box A2): (TS20, RNA in situ) PMID:27173853
- Gata3 (GATA binding protein 3): (TS23, RNA in situ)
- Gja1 (gap junction protein, alpha 1): (TS21, RNA in situ)
- Igfbp2 (insulin-like growth factor binding protein 2): (TS21, RNA in situ)
- Isl1 (ISL1 transcription factor, LIM/homeodomain): (TS23, RNA in situ)
- Kcnk1 (potassium channel, subfamily K, member 1): (TS23, RNA in situ)
- Krt15 (keratin 15): (TS21, RNA in situ)
- Krt19 (keratin 19): (TS20, RNA in situ) PMID:27173853
- Krt6a (keratin 6A): (TS21, RNA in situ)
- Krt8 (keratin 8): (TS20, RNA in situ) PMID:27173853
- Meis1 (Meis homeobox 1): (TS23, RNA in situ)
- Mki67 (antigen identified by monoclonal antibody Ki 67): (TS21, immunohistochemistry) PMID:15843416
- Msx2 (msh homeobox 2): (TS21, RNA in situ)
- Nfib (nuclear factor I/B): (TS23, RNA in situ)
- Nr3c1 (nuclear receptor subfamily 3, group C, member 1): (TS23, RNA in situ)
- Pgr (progesterone receptor): (TS22, immunohistochemistry) PMID:17574608; (TS20, immunohistochemistry) PMID:17574608
- Ripk4 (receptor-interacting serine-threonine kinase 4): (TS20, RNA in situ) PMID:27173853
- Scel (sciellin): (TS23, RNA in situ)
- Sostdc1 (sclerostin domain containing 1): (TS21, RNA in situ)
- Sox2 (SRY (sex determining region Y)-box 2): (TS20, RNA in situ) PMID:27173853
- Sox7 (SRY (sex determining region Y)-box 7): (TS20, RNA in situ) PMID:27173853
- Tbc1d8 (TBC1 domain family, member 8): (TS20, RNA in situ) PMID:27173853
- Tfap2c (transcription factor AP-2, gamma): (TS21, RNA in situ)
- Tjp2 (tight junction protein 2): (TS23, RNA in situ)
- Tspan12 (tetraspanin 12): (TS21, RNA in situ)
- Wnt5a (WNT family member 5A): (TS21, RNA in situ)
- Wnt7a (WNT family member 7A): (TS21, RNA in situ)
